Macrocytosis
Homo sapiens, DisGeNET, all sources

UMLS: C0085662
Class: Disease or Syndrome

Score below 0.1, mostly text-mined (13):
ALDH2, ADH1B, TERT, ACTN1, ADA, ETV6, G6PD, HP, TRPM1, MYH9, PMCH, RPS19, KLF13
